GO term: forebrain regionalization
Species: Homo sapiens
Database: Gene Ontology annotations
Description: The regionalization process resulting in the creation of areas within the forebrain that will direct the behavior of cell migration in differentiation as the forebrain develops.
Identifier: GO:0021871
Parent terms: is a regionalization; part of forebrain development
Child terms with annotated genes: forebrain dorsal/ventral pattern formation (1); telencephalon regionalization (2)
Aspect: biological process
Evidence codes: IEA electronic annotation; IEP expression pattern; ISS sequence or structural similarity

Genes annotated directly (3):
- WNT2B (Wnt family member 2B): involved in, IEP PMID:15164427; IEA
- LHX1 (LIM homeobox 1): involved in, ISS
- WNT7B (Wnt family member 7B): involved in, IEP PMID:15164427

Further genes annotated to more specific terms (2):
- BMP2 (bone morphogenetic protein 2)
- SIX3 (SIX homeobox 3)
